Organism: Rattus norvegicus
Source: Rat Genome Database disease ontology annotations
Evidence codes: ISO sequence orthology

Genes annotated directly (1):
- Igf2 (insulin-like growth factor 2): ISO from OMIM

Disease: Silver-Russell Syndrome 3
Identifier: DOID:9002163
Synonyms: GRDF; severe growth restriction with distinctive facies; SRS3
Parent terms: is a Silver-Russell syndrome; is a Facies; is a Fetal Growth Retardation; is a Growth Disorders
